skeletal muscle tissue development (GO:0007519)
Homo sapiens, miEAA, GO Annotations indirect mature

microRNAs (598):
hsa-miR-26a-5p, hsa-miR-4720-3p, hsa-miR-6861-5p, hsa-miR-192-5p, hsa-miR-6817-3p, hsa-miR-1227-5p, hsa-miR-301b-5p, hsa-miR-3940-5p, hsa-miR-548n, hsa-miR-9500, hsa-miR-4445-5p, hsa-miR-526b-3p, hsa-miR-4645-5p, hsa-miR-7113-3p, hsa-miR-432-3p, hsa-miR-146a-5p, hsa-miR-3684, hsa-miR-4743-5p, hsa-miR-324-5p, hsa-miR-34c-5p, hsa-miR-6499-5p, hsa-miR-1304-3p, hsa-miR-6716-5p, hsa-miR-6869-5p, hsa-miR-5007-5p,
hsa-miR-6740-5p, hsa-miR-5189-5p, hsa-miR-18a-5p, hsa-miR-548a-5p, hsa-miR-1911-3p, hsa-miR-6849-5p, hsa-miR-19a-3p, hsa-miR-4659b-3p, hsa-miR-5586-3p, hsa-miR-1468-3p, hsa-miR-652-3p, hsa-miR-548ah-3p, hsa-miR-1296-3p, hsa-miR-432-5p, hsa-miR-3688-3p, hsa-miR-511-5p, hsa-miR-1227-3p, hsa-miR-1238-3p, hsa-miR-7111-5p, hsa-miR-548az-5p, hsa-miR-7159-3p, hsa-miR-4509, hsa-miR-4665-5p, hsa-miR-6731-5p, hsa-miR-203a-3p,
hsa-miR-571, hsa-miR-3160-3p, hsa-miR-5787, hsa-miR-2276-3p, hsa-miR-744-5p, hsa-miR-766-3p, hsa-miR-6512-3p, hsa-miR-153-3p, hsa-miR-3129-3p, hsa-miR-577, hsa-miR-4641, hsa-miR-326, hsa-miR-4744, hsa-miR-106a-5p, hsa-miR-4782-3p, hsa-miR-4524a-3p, hsa-miR-548ah-5p, hsa-miR-6749-3p, hsa-miR-2114-5p, hsa-miR-6752-3p, hsa-miR-4677-5p, hsa-miR-548aq-3p, hsa-miR-302b-3p, hsa-miR-3151-3p, hsa-miR-4273,
hsa-miR-6771-3p, hsa-miR-508-5p, hsa-miR-5687, hsa-miR-5588-3p, hsa-miR-4460, hsa-miR-9-5p, hsa-miR-1297, hsa-miR-302a-3p, hsa-miR-338-3p, hsa-miR-766-5p, hsa-miR-548d-5p, hsa-let-7e-5p, hsa-miR-147a, hsa-miR-6499-3p, hsa-miR-873-5p, hsa-miR-6816-5p, hsa-miR-4438, hsa-miR-4676-5p, hsa-miR-378a-3p, hsa-miR-485-5p, hsa-miR-6832-3p, hsa-miR-520a-3p, hsa-miR-548w, hsa-miR-6798-5p, hsa-miR-340-5p,
hsa-miR-939-5p, hsa-miR-338-5p, hsa-miR-548ap-3p, hsa-miR-6514-3p, hsa-miR-4314, hsa-miR-204-5p, hsa-miR-2116-3p, hsa-miR-330-3p, hsa-miR-4714-5p, hsa-miR-548b-5p, hsa-miR-6760-5p, hsa-miR-216a-3p, hsa-miR-4794, hsa-miR-569, hsa-let-7c-5p, hsa-miR-4668-5p, hsa-miR-4733-5p, hsa-miR-548b-3p, hsa-miR-548ar-5p, hsa-miR-5010-5p, hsa-miR-5690, hsa-miR-4482-3p, hsa-miR-100-3p, hsa-miR-4653-3p, hsa-miR-2117,
hsa-miR-223-5p, hsa-miR-7156-5p, hsa-miR-4791, hsa-miR-4753-5p, hsa-miR-122b-5p, hsa-miR-7977, hsa-miR-4756-5p, hsa-miR-6514-5p, hsa-miR-6780a-5p, hsa-miR-125b-5p, hsa-miR-5186, hsa-miR-3180-3p, hsa-miR-4725-3p, hsa-miR-4696, hsa-miR-548g-5p, hsa-miR-92b-3p, hsa-miR-4530, hsa-miR-4693-3p, hsa-miR-1910-5p, hsa-miR-548ad-5p, hsa-miR-6792-3p, hsa-miR-190a-3p, hsa-miR-374a-3p, hsa-miR-148b-3p, hsa-miR-3681-3p,
hsa-miR-877-3p, hsa-miR-185-5p, hsa-miR-6874-5p, hsa-miR-6515-3p, hsa-miR-219a-5p, hsa-miR-4685-5p, hsa-miR-7703, hsa-miR-548bb-3p, hsa-miR-4295, hsa-miR-625-5p, hsa-miR-4742-5p, hsa-miR-5192, hsa-miR-567, hsa-miR-4487, hsa-miR-26a-1-3p, hsa-miR-519d-3p, hsa-miR-6811-3p, hsa-miR-5047, hsa-miR-2115-3p, hsa-miR-548h-3p, hsa-miR-128-3p, hsa-miR-6875-3p, hsa-miR-548aq-5p, hsa-miR-18a-3p, hsa-miR-30b-5p,
hsa-miR-20a-5p, hsa-miR-4533, hsa-miR-4514, hsa-miR-6516-5p, hsa-miR-575, hsa-miR-576-3p, hsa-miR-4303, hsa-miR-6505-5p, hsa-miR-188-3p, hsa-miR-6799-5p, hsa-miR-889-3p, hsa-miR-6804-5p, hsa-miR-513a-3p, hsa-miR-4695-3p, hsa-miR-412-3p, hsa-miR-34b-5p, hsa-miR-1250-3p, hsa-miR-126-5p, hsa-miR-365b-3p, hsa-miR-520e-3p, hsa-miR-4720-5p, hsa-miR-1233-5p, hsa-miR-4768-3p, hsa-miR-520g-3p, hsa-miR-548c-3p,
hsa-miR-580-5p, hsa-miR-548bb-5p, hsa-miR-7844-5p, hsa-miR-223-3p, hsa-miR-149-3p, hsa-miR-7114-5p, hsa-miR-335-5p, hsa-miR-627-3p, hsa-miR-4525, hsa-miR-410-3p, hsa-miR-548s, hsa-miR-3152-5p, hsa-miR-141-3p, hsa-miR-320a-3p, hsa-miR-6825-5p, hsa-miR-4778-3p, hsa-miR-4455, hsa-miR-6751-3p, hsa-miR-7-5p, hsa-miR-33a-5p, hsa-miR-302d-3p, hsa-miR-17-5p, hsa-miR-3196, hsa-miR-186-3p, hsa-miR-6130,
hsa-miR-670-5p, hsa-miR-4651, hsa-miR-34a-5p, hsa-miR-138-2-3p, hsa-miR-5581-3p, hsa-miR-6739-3p, hsa-miR-3140-3p, hsa-miR-192-3p, hsa-miR-5680, hsa-miR-505-3p, hsa-miR-520h, hsa-miR-6873-5p, hsa-miR-665, hsa-miR-21-5p, hsa-miR-4644, hsa-miR-892c-5p, hsa-miR-940, hsa-miR-548am-5p, hsa-miR-6849-3p, hsa-miR-194-5p, hsa-miR-519a-3p, hsa-miR-330-5p, hsa-miR-4727-3p, hsa-miR-454-3p, hsa-miR-4463,
hsa-miR-548t-5p, hsa-miR-10b-5p, hsa-miR-511-3p, hsa-miR-107, hsa-miR-1249-5p, hsa-miR-6771-5p, hsa-miR-519b-3p, hsa-miR-6877-5p, hsa-miR-513a-5p, hsa-miR-4507, hsa-miR-4279, hsa-miR-3919, hsa-miR-520c-3p, hsa-miR-30c-5p, hsa-miR-4260, hsa-miR-6808-5p, hsa-miR-6847-5p, hsa-miR-548i, hsa-miR-4520-3p, hsa-miR-548aj-5p, hsa-miR-4692, hsa-miR-676-5p, hsa-miR-548h-5p, hsa-miR-5000-5p, hsa-miR-3192-5p,
hsa-miR-548ay-5p, hsa-miR-6504-3p, hsa-miR-149-5p, hsa-miR-5698, hsa-miR-301a-5p, hsa-miR-31-5p, hsa-miR-6787-3p, hsa-miR-4660, hsa-miR-1343-5p, hsa-miR-3138, hsa-miR-3606-3p, hsa-miR-27a-3p, hsa-miR-570-3p, hsa-miR-548aa, hsa-miR-6883-5p, hsa-miR-26a-2-3p, hsa-miR-6781-3p, hsa-miR-1277-5p, hsa-miR-362-5p, hsa-miR-3942-3p, hsa-miR-548ap-5p, hsa-miR-1261, hsa-miR-6781-5p, hsa-miR-4659a-3p, hsa-miR-143-5p,
hsa-miR-5689, hsa-miR-6893-5p, hsa-miR-33b-5p, hsa-miR-4649-3p, hsa-miR-4697-3p, hsa-miR-20a-3p, hsa-miR-561-3p, hsa-miR-4795-3p, hsa-miR-6755-5p, hsa-miR-4423-5p, hsa-miR-5701, hsa-miR-6839-3p, hsa-miR-4277, hsa-miR-1827, hsa-miR-5011-5p, hsa-miR-3158-3p, hsa-miR-1295a, hsa-miR-548o-5p, hsa-miR-8064, hsa-miR-513c-3p, hsa-miR-7160-5p, hsa-miR-4252, hsa-miR-588, hsa-miR-548am-3p, hsa-miR-4528,
hsa-miR-500b-5p, hsa-miR-19b-3p, hsa-miR-4633-3p, hsa-miR-496, hsa-miR-3921, hsa-miR-1273h-5p, hsa-miR-4428, hsa-miR-548aj-3p, hsa-miR-5089-3p, hsa-miR-130a-3p, hsa-miR-6763-5p, hsa-miR-214-3p, hsa-miR-4673, hsa-miR-4510, hsa-miR-4284, hsa-miR-4650-3p, hsa-miR-584-3p, hsa-miR-4646-5p, hsa-miR-93-5p, hsa-miR-548t-3p, hsa-miR-3622b-5p, hsa-miR-106b-3p, hsa-miR-3689b-3p, hsa-miR-30a-5p, hsa-miR-2052,
hsa-miR-510-5p, hsa-miR-6127, hsa-miR-5693, hsa-miR-6746-5p, hsa-miR-6778-5p, hsa-miR-125a-5p, hsa-miR-5004-3p, hsa-miR-3613-3p, hsa-miR-302c-3p, hsa-miR-5193, hsa-miR-615-3p, hsa-miR-4745-5p, hsa-miR-215-5p, hsa-miR-4724-5p, hsa-miR-346, hsa-miR-297, hsa-miR-6873-3p, hsa-miR-6753-5p, hsa-miR-20b-5p, hsa-miR-15a-3p, hsa-miR-4468, hsa-miR-2682-3p, hsa-miR-3156-3p, hsa-miR-4793-3p, hsa-miR-1301-3p,
hsa-miR-548y, hsa-miR-4732-3p, hsa-miR-514b-3p, hsa-miR-622, hsa-miR-629-5p, hsa-miR-155-5p, hsa-miR-3922-5p, hsa-miR-548aw, hsa-miR-3201, hsa-miR-124-3p, hsa-miR-30e-5p, hsa-miR-520d-3p, hsa-miR-6077, hsa-miR-30b-3p, hsa-miR-6890-3p, hsa-miR-619-5p, hsa-miR-548au-5p, hsa-miR-7156-3p, hsa-miR-623, hsa-miR-5010-3p, hsa-miR-661, hsa-miR-3121-3p, hsa-miR-26b-5p, hsa-miR-4773, hsa-miR-8085,
hsa-miR-621, hsa-miR-7849-3p, hsa-miR-4446-5p, hsa-miR-4505, hsa-miR-6766-3p, hsa-miR-3187-5p, hsa-miR-6836-3p, hsa-miR-4670-3p, hsa-miR-301a-3p, hsa-miR-6165, hsa-miR-4701-5p, hsa-miR-4271, hsa-miR-3180-5p, hsa-miR-6083, hsa-miR-4481, hsa-miR-301b-3p, hsa-miR-3606-5p, hsa-miR-3609, hsa-miR-3689c, hsa-miR-4799-3p, hsa-miR-19b-1-5p, hsa-miR-514a-3p, hsa-miR-3064-5p, hsa-miR-5697, hsa-miR-548f-5p,
hsa-miR-19b-2-5p, hsa-miR-197-5p, hsa-miR-106b-5p, hsa-miR-939-3p, hsa-miR-4485-5p, hsa-miR-6797-5p, hsa-miR-324-3p, hsa-miR-5688, hsa-miR-508-3p, hsa-miR-129-5p, hsa-miR-363-5p, hsa-miR-3180, hsa-miR-7151-3p, hsa-miR-3127-5p, hsa-miR-4728-5p, hsa-miR-302e, hsa-miR-3671, hsa-miR-208b-5p, hsa-miR-519c-3p, hsa-miR-16-5p, hsa-miR-499a-3p, hsa-miR-196a-3p, hsa-miR-208a-5p, hsa-miR-6847-3p, hsa-miR-3678-3p,
hsa-miR-3174, hsa-miR-198, hsa-miR-1275, hsa-miR-605-5p, hsa-miR-6736-3p, hsa-miR-6500-5p, hsa-miR-4691-5p, hsa-miR-4799-5p, hsa-miR-514a-5p, hsa-miR-556-5p, hsa-miR-372-3p, hsa-miR-6720-5p, hsa-miR-4668-3p, hsa-miR-146a-3p, hsa-miR-8071, hsa-miR-520b-3p, hsa-miR-27b-3p, hsa-miR-3973, hsa-miR-548z, hsa-miR-9-3p, hsa-miR-30d-5p, hsa-miR-548x-3p, hsa-miR-6884-5p, hsa-miR-4653-5p, hsa-miR-4739,
hsa-miR-92a-3p, hsa-miR-548j-5p, hsa-miR-23a-3p, hsa-miR-6740-3p, hsa-miR-4524b-3p, hsa-miR-3681-5p, hsa-miR-101-3p, hsa-miR-1199-5p, hsa-miR-4723-5p, hsa-miR-6504-5p, hsa-miR-5006-3p, hsa-miR-548j-3p, hsa-miR-4517, hsa-miR-548ac, hsa-miR-656-3p, hsa-miR-3187-3p, hsa-miR-3150a-3p, hsa-miR-6870-5p, hsa-miR-130b-3p, hsa-miR-670-3p, hsa-miR-5586-5p, hsa-miR-660-3p, hsa-miR-1285-3p, hsa-miR-6728-3p, hsa-miR-373-3p,
hsa-miR-361-5p, hsa-miR-4301, hsa-miR-144-3p, hsa-miR-656-5p, hsa-miR-4779, hsa-miR-5196-5p, hsa-miR-4306, hsa-miR-6789-3p, hsa-miR-3132, hsa-miR-3689a-3p, hsa-miR-582-5p, hsa-miR-3944-5p, hsa-miR-4796-3p, hsa-miR-548d-3p, hsa-miR-6860, hsa-miR-5695, hsa-miR-3175, hsa-miR-5588-5p, hsa-miR-6858-3p, hsa-miR-3178, hsa-miR-1321, hsa-miR-4263, hsa-miR-6823-5p, hsa-miR-4721, hsa-miR-3666,
hsa-miR-1279, hsa-miR-218-5p, hsa-let-7b-5p, hsa-miR-103a-3p, hsa-miR-548c-5p, hsa-miR-6832-5p, hsa-miR-6818-5p, hsa-miR-8068, hsa-miR-6867-5p, hsa-miR-24-3p, hsa-miR-411-5p, hsa-miR-6782-5p, hsa-miR-548ae-3p, hsa-miR-921, hsa-miR-4435, hsa-miR-548ae-5p, hsa-miR-506-5p, hsa-miR-548ak, hsa-miR-6756-3p, hsa-miR-101-5p, hsa-miR-345-3p, hsa-miR-6872-3p, hsa-miR-612, hsa-miR-135b-5p, hsa-miR-4259,
hsa-miR-885-5p, hsa-miR-558, hsa-miR-4506, hsa-miR-3667-3p, hsa-miR-4465, hsa-miR-19a-5p, hsa-miR-6779-5p, hsa-miR-4319, hsa-miR-7106-5p, hsa-miR-6780b-5p, hsa-miR-4722-5p, hsa-miR-590-3p, hsa-miR-2467-3p, hsa-miR-4766-5p, hsa-miR-6133, hsa-miR-574-5p, hsa-miR-8076, hsa-miR-204-3p, hsa-miR-501-5p, hsa-miR-548ab, hsa-miR-548x-5p, hsa-miR-6506-5p, hsa-miR-365a-3p, hsa-miR-664a-5p, hsa-miR-6129,
hsa-miR-4755-5p, hsa-miR-608, hsa-miR-769-5p, hsa-miR-548as-5p, hsa-miR-103a-2-5p, hsa-miR-559, hsa-miR-3924, hsa-miR-3912-5p, hsa-miR-1203, hsa-miR-495-3p, hsa-miR-491-5p, hsa-miR-383-3p, hsa-miR-199a-5p, hsa-miR-6745, hsa-miR-193b-3p, hsa-miR-2113, hsa-miR-4747-5p, hsa-miR-214-5p, hsa-miR-1229-5p, hsa-miR-5583-5p, hsa-miR-6785-5p, hsa-miR-7110-3p, hsa-miR-6734-3p
